CCR4-NOT complex
Homo sapiens, miEAA, miRPathDB GO Cellular component mature

microRNAs (3):
hsa-miR-25-3p hsa-miR-23a-3p hsa-miR-155-5p
